Gene list: PMC2390552__F9
Species: Homo sapiens
Database: Harmonizome dataset PFOCR Pathway Figure Associations 2024
Description: Analysis of BMP signaling processes in ERK1MO and ERK2MO gene expression profiles (Pathway Figure Optical Character Recognition, )
Study: PMC2390552
Link: https://pfocr.wikipathways.org/figures/PMC2390552__F9.html
Set type: pathway
Association: protein-pathway associations extracted from figures in published literature
Measurement: association by literature curation

Genes (11):
- RACK1 (receptor for activated C kinase 1)
- PCCA (propionyl-CoA carboxylase subunit alpha)
- ACVR2B (activin A receptor type 2B)
- SNAI2 (snail family transcriptional repressor 2)
- NOG (noggin)
- BMPR2 (bone morphogenetic protein receptor type 2)
- ID3 (inhibitor of DNA binding 3)
- FST (follistatin)
- GNB1 (G protein subunit beta 1)
- BAMBI (BMP and activin membrane bound inhibitor)
- BMPER (BMP binding endothelial regulator)
